Organism: Homo sapiens
Source: miEAA, NPInter mature

microRNAs (1):
- hsa-miR-106a-3p

microRNA set: RP11-46A10.4
